GO term: glutaminyl-peptide cyclotransferase activity
Species: Rattus norvegicus
Database: Gene Ontology annotations
Description: Catalysis of the reaction: N-terminal L-glutaminyl-[peptide] = N-terminal 5-oxo-L-prolyl-[peptide] + NH4+.
Identifier: GO:0016603
Parent terms: is a aminoacyltransferase activity; is a catalytic activity, acting on a protein
Aspect: molecular function
Evidence codes: IBA biological aspect of ancestor; IEA electronic annotation; ISO sequence orthology

Genes annotated directly (2):
- Qpct (glutaminyl-peptide cyclotransferase): enables, IEA; IBA; ISO
- Qpctl (glutaminyl-peptide cyclotransferase-like): enables, IEA; IBA; ISO
